# isotype switching to IgA isotypes (GO:0048290)

Organism: Homo sapiens
Source: miEAA, GO Annotations indirect mature

microRNAs (51):
hsa-miR-6806-3p, hsa-miR-6514-5p, hsa-miR-454-3p, hsa-miR-504-3p, hsa-miR-4790-5p, hsa-miR-4539, hsa-miR-26b-5p, hsa-miR-640, hsa-miR-4430, hsa-miR-8082, hsa-miR-301b-3p, hsa-miR-4638-5p, hsa-miR-4294, hsa-miR-3124-3p, hsa-miR-518a-3p, hsa-miR-1307-3p, hsa-miR-1245a, hsa-miR-564, hsa-miR-150-5p, hsa-miR-122-5p, hsa-miR-130a-3p, hsa-miR-5197-5p, hsa-miR-5579-3p, hsa-miR-143-3p, hsa-miR-7843-3p,
hsa-miR-1289, hsa-miR-4708-5p, hsa-miR-4534, hsa-miR-4295, hsa-miR-3928-5p, hsa-miR-183-5p, hsa-miR-6088, hsa-miR-4315, hsa-miR-127-5p, hsa-miR-301a-3p, hsa-miR-4749-3p, hsa-miR-130b-3p, hsa-miR-8055, hsa-miR-3666, hsa-miR-4309, hsa-miR-6879-3p, hsa-miR-3652, hsa-miR-500b-3p, hsa-miR-150-3p, hsa-miR-3135b, hsa-miR-4770, hsa-miR-4635, hsa-miR-3198, hsa-miR-129-5p, hsa-miR-8079,
hsa-miR-106a-3p
